# L-tryptophan transmembrane transporter activity

Organism: Xenopus laevis
Source: Gene Ontology annotations
Aspect: molecular function
Evidence codes: IEA electronic annotation

Enables the transfer of L-tryptophan from one side of a membrane to the other. Tryptophan is 2-amino-3-(1H-indol-3-yl)propanoic acid.

Genes annotated directly: enables, IEA (4):
slc16a10.L, slc16a10.S, slc16a2.L, slc16a2.S

Identifier: GO:0015196
Synonyms: L-tryptophan permease activity
Parent terms: is a aromatic amino acid transmembrane transporter activity; is a L-amino acid transmembrane transporter activity
